GO term: SCAR complex
Species: Drosophila melanogaster
Database: Gene Ontology annotations
Description: A pentameric complex that includes orthologues of human PIR121, Nap1, Abi, SCAR, and HSPC300 and regulates actin polymerization and/or depolymerization through small GTPase mediated signal transduction.
Identifier: GO:0031209
Synonyms: WAVE complex; WAVE regulatory complex
Parent terms: is a protein-containing complex; part of cytoplasm
Aspect: cellular component
Evidence codes: IBA biological aspect of ancestor; IDA direct assay; IEA electronic annotation; IPI physical interaction

Genes annotated directly (5):
- Abi (Abelson interacting protein): part of, IPI with Hem, SCAR PMID:21900504; IDA PMID:24439376; IPI PMID:24439376; IBA
- HSPC300 (Haematopoietic stem/progenitor cell protein 300): part of, IDA PMID:18560548; IDA PMID:24439376; IPI PMID:24439376; IEA; 1 more
- Hem (HEM-protein): part of, IPI with SCAR PMID:21900504; IDA PMID:24439376; IPI PMID:24439376; IBA
- Cyfip (Cytoplasmic FMR1 interacting protein): part of, IDA PMID:15385157; IDA PMID:24439376; IPI PMID:24439376; IBA
- SCAR (SCAR): part of, IPI with Hem PMID:21900504; IDA PMID:24439376; IPI PMID:24439376; IBA
